GO term: formaldehyde catabolic process
Species: Drosophila melanogaster
Database: Gene Ontology annotations
Description: The chemical reactions and pathways resulting in the breakdown of formaldehyde (methanal, H2C=O), the simplest aldehyde.
Identifier: GO:0046294
Synonyms: formaldehyde breakdown; formaldehyde catabolism; formaldehyde degradation; methanal catabolic process; methanal catabolism
Parent terms: is a small molecule catabolic process; is a aldehyde catabolic process; is a formaldehyde metabolic process; is a cellular detoxification of aldehyde
Aspect: biological process
Evidence codes: IBA biological aspect of ancestor; IEA electronic annotation

Genes annotated directly (2):
- Fdh (Formaldehyde dehydrogenase): involved in, IEA; IBA
- CG4390 (uncharacterized protein): involved in, IEA
